estrogen receptor-positive breast cancer
Homo sapiens, Rat Genome Database disease ontology annotations

A hormone receptor-positive breast cancer that is characterized by the presence of estrogen receptors.

Identifier: DOID:0060075
Parent terms: is a hormone receptor-positive breast cancer
Evidence codes: IAGP association of genotype and phenotype; IDA direct assay; IEP expression pattern

Genes annotated directly (3):
- ADAM28 (ADAM metallopeptidase domain 28): IDA PMID:25620615
- CARM1 (coactivator associated arginine methyltransferase 1): disease progression, IEP PMID:23887673
- PIK3CA (phosphatidylinositol-4,5-bisphosphate 3-kinase catalytic subunit alpha): treatment, IAGP PMID:28881720
